tumor necrosis factor binding
Gallus gallus, Gene Ontology annotations

Binding to tumor necrosis factor, a proinflammatory cytokine produced by monocytes and macrophages.

Identifier: GO:0043120
Parent terms: is a cytokine binding
Aspect: molecular function
Evidence codes: IBA biological aspect of ancestor; IEA electronic annotation

Genes annotated directly (3):
- ADAM17 (ADAM metallopeptidase domain 17): enables, IEA
- TNFRSF1B (TNF receptor superfamily member 1B): enables, IBA
- TRAF2 (TNF receptor associated factor 2): enables, IEA
